Organism: Bos taurus
Source: Gene Ontology annotations
Aspect: biological process
Evidence codes: IEA electronic annotation; ISS sequence or structural similarity

Genes annotated directly (2):
- SLC43A1 (solute carrier family 43 member 1): involved in, IEA
- SLC43A2 (solute carrier family 43 member 2): involved in, IEA; ISS

GO term: isoleucine transport
The directed movement of isoleucine, (2R*,3R*)-2-amino-3-methylpentanoic acid, into, out of or within a cell, or between cells, by means of some agent such as a transporter or pore.
Identifier: GO:0015818
Parent terms: is a branched-chain amino acid transport; is a neutral amino acid transport
